ILF3 (interleukin enhancer binding factor 3) (part 2 of 2)
Homo sapiens, TFLink, small- and large-scale evidence

Targets, continued:
NAA60, NAA80, NABP1, NACA, NACC1, NADK, NAE1, NAF1, NAGK, NAGLU, NAIF1, NAMPT, NANS, NAPA, NAPB, NAPEPLD, NARF, NASP, NAT1, NAT10, NAT9, NAV2, NBAS, NBN, NBPF1,
NBPF11, NBPF12, NBPF15, NBPF19, NBPF9, NBR1, NCAPD2, NCAPD3, NCAPG, NCAPG2, NCBP3, NCK1, NCOA2, NCOA3, NCOA4, NCOA5, NCOA6, NCOA7, NCOR2, NDC80, NDE1, NDOR1, NDRG1, NDRG2, NDST2,
NDUFA1, NDUFA10, NDUFA11, NDUFA13, NDUFA3, NDUFA5, NDUFA6, NDUFAF3, NDUFAF6, NDUFAF8, NDUFB11, NDUFB3, NDUFB5, NDUFB9, NDUFC1, NDUFS1, NDUFS2, NDUFS3, NDUFS4, NDUFS7, NDUFS8, NDUFV2, NDUFV3, NECAP2, NECTIN1,
NEDD9, NEIL3, NEK1, NEK5, NEK7, NEK8, NEK9, NELFA, NELFB, NELFCD, NELFE, NES, NET1, NETO2, NEU3, NF2, NFAT5, NFATC3, NFE2, NFE2L1, NFIL3, NFIX, NFKB2, NFKBIA, NFKBID,
NFU1, NFXL1, NFYA, NFYC, NGLY1, NIBAN1, NIF3L1, NIPA1, NIPSNAP3B, NKAIN1, NKAPD1, NKIRAS1, NKIRAS2, NLE1, NLGN2, NLRP7, NME2, NME6, NME7, NMNAT1, NMRK1, NMT1, NMT2, NMU, NNMT,
NNT, NOA1, NOAZFP, NOB1, NOC2L, NOCT, NOD1, NOL12, NOL9, NOP53, NOS3, NOSTRIN, NOTCH1, NOTCH2NLA, NOX5, NPAS1, NPAT, NPEPPS, NPL, NPM1, NPM3, NPRL3, NPTN, NPW, NPY1R,
NQO2, NR0B2, NR1H3, NR2C2, NR2F2, NR2F6, NR3C1, NR4A2, NR6A1, NRARP, NRBP1, NRDC, NRDE2, NRF1, NRL, NRN1L, NSD2, NSD3, NSFL1C, NSL1, NSMAF, NSMCE2, NSRP1, NSUN4, NSUN5,
NSUN6, NT5C, NT5C3A, NTAN1, NTHL1, NTMT1, NTRK1, NUB1, NUBPL, NUCB1, NUCB2, NUCKS1, NUCLEOLIN, NUDC, NUDCD1, NUDCD2, NUDCD3, NUDT16, NUDT16L1, NUDT17, NUDT19, NUDT3, NUDT5, NUDT8, NUFIP2,
NUMA1, NUMB, NUMBL, NUP153, NUP155, NUP160, NUP188, NUP214, NUP43, NUP50, NUP85, NUP93, NUP98, NUSAP1, NUTF2, NVL, NXF1, NXN, NXT1, NYAP1, OAF, OARD1, OAZ1, OAZ2, OBSCN-AS1,
OCIAD1, OCRL, ODAD3, ODAD4, ODF2, OGA, OGDH, OGDHL, OGFOD2, OGFOD3, OIP5, OLA1, OLFM2, OPA3, OPLAH, OPN3, OR51B5, ORC2, ORC4, OS9, OSBP, OSBP2, OSBPL2, OSBPL7, OSBPL9,
OSCAR, OSGEP, OSGIN2, OST4, OSTF1, OSTM1, OTOP2, OTUD1, OTUD3, OTUD4, OTUD7A, OTULIN, OXA1L, OXCT1, OXSM, OXTR, P2RX4, P2RY8, P4HB, P4HTM, PA2G4, PABIR1, PABPC1, PACS1, PAF1,
PAFAH1B2, PAFAH2, PAICS, PAIP1, PAIP2, PALB2, PALM, PAN2, PANK3, PAPSS1, PAQR3, PAQR4, PARD6B, PARK7, PARL, PARN, PARP1, PARP10, PARP12, PARP6, PASK, PATL1, PAX8, PAXBP1, PAXX,
PBLD, PBRM1, PBX1, PBX2, PBXIP1, PCBP2, PCCB, PCDH12, PCDHA1, PCDHGA7, PCED1A, PCED1B, PCF11, PCGF1, PCGF3, PCID2, PCK2, PCLAF, PCM1, PCMTD1, PCMTD2, PCNP, PCNT, PCNX4, PCOLCE,
PCSK4, PCSK7, PCYOX1, PCYOX1L, PDCD10, PDCD2, PDCD4, PDCD5, PDCD7, PDCL, PDE11A, PDE4A, PDE6D, PDE7A, PDF, PDHB, PDHX, PDIA3, PDIA4, PDIA5, PDIK1L, PDK4, PDLIM2, PDLIM5, PDP2,
PDPK1, PDPR, PDS5A, PDXDC1, PDZD2, PDZD7, PEAK1, PECAM1, PEDS1, PEDS1-UBE2V1, PEF1, PELI1, PELI3, PEMT, PER1, PER3, PET100, PEX10, PEX11B, PEX11G, PEX14, PEX26, PFAS, PFDN1, PFDN4,
PFDN6, PFKL, PFKP, PFN1, PGAM1, PGAM5, PGAP2, PGAP4, PGBD4, PGBD5, PGD, PGGHG, PGLS, PGM2L1, PGP, PGPEP1, PGRMC2, PHAX, PHB1, PHB2, PHF1, PHF12, PHF13, PHF19, PHF20,
PHF20L1, PHF21A, PHF5A, PHF7, PHKG2, PHLDB1, PHLDB3, PHLPP2, PHOSPHO2, PHRF1, PHTF2, PHYH, PHYHIP, PHYKPL, PI16, PI4KA, PIAS1, PICALM, PIDD1, PIERCE2, PIEZO1, PIGB, PIGBOS1, PIGC, PIGH,
PIGL, PIGN, PIGQ, PIGV, PIGX, PIGZ, PIH1D1, PIH1D2, PIK3AP1, PIK3C2A, PIK3C2B, PIK3C3, PIK3CA, PIK3CB, PIK3CD, PIK3IP1, PIK3R2, PIK3R3, PILRA, PILRB, PIM2, PINK1, PIP4K2B, PIP4K2C, PIP4P1,
PIP4P2, PIP5K1C, PIPOX, PISD, PITPNM2, PITX1, PIWIL4, PJA2, PKD1, PKD1L2, PKIB, PKMYT1, PKN1, PKN2, PKN3, PLA2G12A, PLA2G4D, PLAAT3, PLAG1, PLAU, PLAUR, PLCD1, PLCG1, PLCG2, PLD3,
PLEC, PLEKHA3, PLEKHA8, PLEKHB2, PLEKHF2, PLEKHG2, PLEKHG4, PLEKHM1, PLEKHO1, PLEKHO2, PLIN3, PLIN5, PLK3, PLLP, PLOD3, PLPBP, PLSCR1, PLSCR2, PLSCR3, PMF1, PMM2, PMPCA, PMPCB, PMS2, PMVK,
PNCK, PNKP, PNMT, PNO1, PNP, PNPLA2, PNPLA3, PNPLA6, PNPLA7, PNPLA8, PNPT1, PNRC1, POFUT2, POFUT3, POFUT4, POGK, POGLUT1, POGLUT3, POGZ, POLB, POLD1, POLD4, POLDIP3, POLE, POLE3,
POLG, POLG2, POLM, POLR1B, POLR1E, POLR1G, POLR1H, POLR2A, POLR2B, POLR2C, POLR2D, POLR2E, POLR2G, POLR2I, POLR2J, POLR2J3, POLR2K, POLR3C, POLR3G, POLR3GL, POM121C, POMGNT1, POMGNT2, POMT1, POMZP3,
PON2, POP4, POP5, PORCN, POU3F1, PPA2, PPAN, PPARD, PPARGC1B, PPAT, PPCDC, PPDPF, PPFIA1, PPFIA3, PPHLN1, PPIA, PPIB, PPIE, PPIF, PPIL2, PPIL3, PPIL4, PPIP5K2, PPM1A, PPM1B,
PPM1F, PPM1H, PPM1K, PPM1N, PPP1CC, PPP1R12C, PPP1R13L, PPP1R15B, PPP1R16A, PPP1R18, PPP1R1C, PPP1R21, PPP1R35, PPP1R37, PPP1R3E, PPP1R42, PPP1R7, PPP1R8, PPP2CA, PPP2CB, PPP2R1B, PPP2R2D, PPP2R3B, PPP2R5A, PPP2R5B,
PPP3CB, PPP3CC, PPP3R1, PPP4C, PPP4R2, PPP4R3B, PPP5D1P, PPP6C, PPP6R1, PPP6R3, PPT1, PPT2, PPTC7, PRAME, PRCC, PRDM11, PRDM15, PRDM2, PRDM4, PRDX1, PRDX4, PRDX5, PRELID1, PRELID2, PRELID3A,
PREP, PRH1, PRICKLE3, PRICKLE4, PRIM1, PRIMPOL, PRKAA1, PRKAB1, PRKAG2, PRKCE, PRKCI, PRKCQ, PRKCSH, PRKD2, PRKD3, PRKDC, PRKG2, PRKRIP1, PRMT1, PRMT5, PROKR1, PRPF38B, PRPF39, PRPF40B, PRPF8,
PRPSAP1, PRR11, PRR13, PRR4, PRR5, PRR7, PRRC1, PRRC2A, PRRT1, PRRT2, PRSS16, PRSS21, PRSS51, PRXL2B, PRXL2C, PSEN2, PSENEN, PSMA1, PSMA2, PSMB1, PSMB10, PSMB3, PSMB4, PSMD12, PSMD14,
PSMD3, PSMD8, PSMD9, PSME3, PSME3IP1, PSMG1, PSMG2, PSMG3, PSORS1C1, PSPC1, PSPH, PSTK, PSTPIP2, PTBP1, PTBP2, PTBP3, PTCD1, PTCD2, PTCH1, PTDSS2, PTGDS, PTGER1, PTGES2, PTGES3, PTGFRN,
PTGR2, PTHLH, PTK2, PTK2B, PTK6, PTMA, PTMS, PTP4A2, PTPA, PTPMT1, PTPN7, PTPN9, PTTG1IP, PUF60, PUM1, PURB, PURG, PUSL1, PVRIG, PWP1, PXMP2, PXYLP1, PYCR1, PYCR2, PYCR3,
PYGO2, QARS1, QKI, QPCTL, QPRT, QRFP, QRICH1, QSER1, QSOX1, QTGAL, QTMAN, R3HCC1, R3HDM2, RAB10, RAB11A, RAB11FIP1, RAB11FIP3, RAB11FIP5, RAB12, RAB18, RAB1A, RAB1B, RAB22A, RAB26, RAB27A,
RAB2A, RAB2B, RAB30, RAB31, RAB32, RAB35, RAB37, RAB3B, RAB3IL1, RAB3IP, RAB40B, RAB40C, RAB4B, RAB7A, RAB8A, RABEP2, RABGAP1, RABGAP1L, RABGGTA, RABGGTB, RABL2B, RABL3, RABL6, RAC3, RAD1,
RAD17, RAD21L1, RAD23A, RAD23B, RAD50, RAD51D, RAD54L, RAD9A, RAE1, RAF1, RAG1, RAI14, RALA, RALB, RALBP1, RALGAPB, RALY, RAN, RANBP1, RANBP10, RANBP2, RANBP3, RANBP9, RANGAP1, RANGRF,
RAP1B, RAP1GAP, RAP2A, RAP2B, RAP2C, RAPGEF2, RAPGEF3, RARA, RASAL2, RASGRP2, RASGRP4, RASIP1, RASL11A, RASSF1, RASSF5, RAVER1, RAVER2, RBAK, RBAK-RBAKDN, RBBP8, RBL2, RBM10, RBM14, RBM15, RBM15B,
RBM17, RBM18, RBM19, RBM23, RBM27, RBM28, RBM3, RBM38, RBM39, RBM42, RBM7, RBM8A, RBMX, RBPJ, RC3H1, RCC2, RCCD1, RCE1, RCHY1, RCL1, RCN3, RCOR3, RDH10, RDH13, RDM1,
RDX, REEP3, REEP6, RELA, RELB, RELL2, RELT, REPIN1, REPS1, REPS2, RERE, RETREG2, REV1, REV3L, REXO1, REXO2, REXO4, RFC5, RFESD, RFFL, RFK, RFWD3, RFX1, RFX2, RFX3,
RGL1, RGL2, RGS12, RGS14, RGS2, RGS20, RGS9BP, RHBDD2, RHBDF1, RHCE, RHEB, RHOB, RHOBTB1, RHOBTB3, RHOC, RHOF, RHOG, RHOQ, RHPN1, RIC1, RIC8A, RICTOR, RIF1, RILP, RILPL1,
RIMOC1, RIMS3, RIOK2, RIPK1, RIPOR1, RIT1, RMC1, RMDN1, RMI1, RMND5B, RMP64, RNASE11, RNASE4, RNASEK, RNASEK-C17orf49, RND2, RND3, RNF111, RNF115, RNF123, RNF130, RNF138, RNF139, RNF141, RNF145,
RNF169, RNF170, RNF185, RNF187, RNF19A, RNF20, RNF207, RNF214, RNF216, RNF217, RNF220, RNF225, RNF4, RNF40, RNF41, RNF43, RNF7, RNFT1, RNFT2, RNH1, RNPEP, ROBO3, ROCK1, ROCK2, ROPN1L,
RP9, RPA3, RPAP2, RPAP3, RPF2, RPGRIP1L, RPL10, RPL11, RPL12, RPL13A, RPL15, RPL17, RPL17-C18orf32, RPL21, RPL22, RPL23, RPL26, RPL26L1, RPL27A, RPL28, RPL29, RPL3, RPL32, RPL36, RPL36A,
RPL36A-HNRNPH2, RPL38, RPL41, RPL5, RPL6, RPL7, RPL8, RPLP1, RPN2, RPP21, RPP38, RPP40, RPRD1B, RPS10, RPS10-NUDT3, RPS11, RPS12, RPS15A, RPS17, RPS18, RPS19, RPS2, RPS20, RPS21, RPS23,
RPS25, RPS26, RPS27A, RPS29, RPS3, RPS3A, RPS4X, RPS5, RPS6KA1, RPS6KA4, RPS6KA5, RPS6KB1, RPS8, RPS9, RPSA, RPTOR, RPUSD1, RRAGA, RRBP1, RRM1, RRM2, RRM2B, RRN3, RRP12, RRP8,
RSAD1, RSBN1L, RSF1, RSL1D1, RSPH1, RSPH14, RSPH3, RSPRY1, RSRC1, RSRP1, RSU1, RTCB, RTEL1, RTEL1-TNFRSF6B, RTF1, RTKN, RTL10, RTL8C, RTN2, RTN3, RTN4, RTN4R, RUBCN, RUFY1, RUFY2,
RUMY1, RUMY2, RUNX1, RUSC1, RUSC2, RUVBL2, RWDD1, RWDD2B, RXRA, RXRB, RYK, S100A1, S100A11, S100A13, S100PBP, S100Z, SAAL1, SAC3D1, SACK1A, SACK1D, SACK1E, SACM1L, SAMD15, SAMD3, SAMD4B,
SAMM50, SAMTOR, SANBR, SAP30, SAP30L, SAPCD2, SAR1A, SAR1B, SARAF, SARS1, SARS2, SART1, SART3, SAV1, SAXO5, SAYSD1, SBDS, SBNO1, SCAF1, SCAF11, SCAF4, SCAF8, SCAI, SCAMP2, SCAMP4,
SCAND1, SCAND3, SCAP, SCARB2, SCFD1, SCG5, SCMH1, SCN1B, SCNM1, SCNN1G, SCO1, SCO2, SCP2, SCRIB, SCRN2, SCRN3, SCYL1, SCYL2, SDC1, SDF2L1, SDHA, SDHAF3, SDHB, SEC13, SEC14L1,
SEC14L5, SEC16A, SEC22C, SEC23B, SEC23IP, SEC24A, SEC61A1, SEC61A2, SEC62, SEC63, SECISBP2, SEH1L, SELENOF, SELENOH, SELENOI, SELENOO, SELENOT, SELENOW, SEM1, SEMA4B, SEMA4C, SEMA7A, SEPHS1, SEPTIN1, SEPTIN2,
SEPTIN5, SEPTIN7, SEPTIN9, SERBP1, SERF2, SERGEF, SERHL2, SERINC5, SERP1, SERPINB6, SERPINB9, SERPINH1, SERPINI1, SERTAD1, SERTAD2, SERTAD3, SESN1, SET, SETD1A, SETD2, SETD9, SETDB1, SF1, SF3A1, SF3B3,
SF3B4, SF3B6, SFPQ, SFR1, SFRP5, SFTA2, SFXN5, SGF29, SGK1, SGMS1, SGSM3, SGTB, SH2B1, SH2D2A, SH2D6, SH2D7, SH3BGR, SH3BGRL2, SH3BGRL3, SH3BP5L, SH3GLB1, SH3YL1, SHARPIN, SHC1, SHC2,
SHF, SHISA5, SHLD3, SHMT1, SHMT2, SHOX2, SHPRH, SIAH1, SIDT2, SIL1, SIN3A, SIN3B, SINHCAF, SIRAL2, SIRT1, SIRT4, SIRT5, SIRT7, SIVA1, SIX4, SIX5, SKA3, SKIC2, SKIC3, SKIDA1,
SKIL, SKP1, SLAIN2, SLC10A3, SLC11A2, SLC12A4, SLC12A6, SLC16A13, SLC16A3, SLC19A1, SLC1A4, SLC1A5, SLC20A1, SLC20A2, SLC22A23, SLC22A4, SLC22A5, SLC23A1, SLC25A1, SLC25A21, SLC25A22, SLC25A23, SLC25A25, SLC25A3, SLC25A30,
SLC25A36, SLC25A37, SLC25A38, SLC25A39, SLC25A4, SLC25A40, SLC25A42, SLC25A44, SLC25A5, SLC25A51, SLC26A1, SLC26A2, SLC26A8, SLC27A1, SLC29A3, SLC2A1, SLC2A13, SLC2A3, SLC2A4RG, SLC2A8, SLC2A9, SLC30A1, SLC30A5, SLC30A9, SLC31A2,
SLC33A2, SLC34A1, SLC35A2, SLC35A5, SLC35B1, SLC35B2, SLC35D1, SLC35D4, SLC35E2A, SLC35E2B, SLC35F6, SLC35H1, SLC38A12, SLC38A2, SLC38A9, SLC39A1, SLC39A10, SLC39A13, SLC39A4, SLC39A6, SLC39A7, SLC39A9, SLC3A2, SLC40A1, SLC43A2,
SLC44A1, SLC49A4, SLC4A2, SLC50A1, SLC52A2, SLC5A3, SLC5A6, SLC66A1, SLC68A1, SLC6A6, SLC6A8, SLC6A9, SLC71A1, SLC71A2, SLC71A3P, SLC7A6, SLC9A1, SLC9A5, SLCO3A1, SLCO4A1, SLF1, SLX4IP, SLX9, SMAD3, SMAD5,
SMAGP, SMARCC2, SMARCD1, SMARCD2, SMC4, SMCO1, SMG1, SMG6, SMG7, SMG8, SMG9, SMIM1, SMIM10L2A, SMIM10L2B, SMIM12, SMIM13, SMIM15, SMIM24, SMNDC1, SMPD4, SMUG1, SMYD3, SNAI3, SNAP29, SNAP47,
SNAP91, SNAPC2, SND1, SNF8, SNIP1, SNRK, SNRNP200, SNRNP27, SNRNP48, SNRNP70, SNRPA, SNRPB, SNRPB2, SNRPC, SNRPD1, SNRPD2, SNRPD3, SNRPE, SNRPF, SNRPG, SNTA1, SNUPN, SNX1, SNX10, SNX13,
SNX18, SNX21, SNX27, SNX29, SNX30, SNX33, SNX6, SNX8, SOAT1, SOCS2, SOD2, SON, SORBS1, SORD, SOS1, SOX12, SOX6, SP140L, SP5, SP7, SPA17, SPACA6, SPAG1, SPAG4, SPAG5,
SPAG8, SPAG9, SPAST, SPATA2, SPATA20, SPATA2L, SPATA33, SPATC1L, SPCS2, SPCS3, SPDYC, SPEN, SPESP1, SPG11, SPG7, SPHK1, SPI1, SPIDR, SPINDOC, SPINT2, SPIRE1, SPIRE2, SPMIP8, SPNS1, SPOCD1,
SPOPL, SPOUT1, SPPL2A, SPPL3, SPRED1, SPRING, SPRY4, SQLE, SQSTM1, SRC, SRCIN1, SREBF2, SREK1IP1, SRF, SRGAP2, SRGAP2C, SRGAP3, SRI, SRM, SRPK2, SRPRA, SRRM5, SRRT, SRSF10, SRSF11,
SRSF2, SRSF3, SRSF6, SS18L2, SSB, SSBP3, SSC4D, SSH1, SSR2, SSRP1, SSU72, ST13, ST3GAL4, ST6GAL1, ST6GALNAC6, ST7, ST7L, STAG2, STAMBP, STAP2, STARD10, STARD3, STARD5, STAT1, STAT5B,
STAT6, STAU1, STAU2, STEAP1, STEAP1B, STIM2, STK10, STK16, STK25, STK26, STK3, STK4, STKLD1, STMN1, STMN3, STMP1, STN1, STOM, STOX1, STRADB, STRBP, STRN, STRN3, STRN4, STT3B,
STUB1, STX10, STX12, STX16, STX16-NPEPL1, STX18, STX1B, STX3, STX6, STXBP1, STXBP4, STYX, STYXL1, SUCLG1, SUCO, SUDS3, SUGCT, SUGP1, SULT6B1, SUMF1, SUMF2, SUMO2, SUMO3, SUN1, SUN2,
SUPT3H, SUPV3L1, SURF1, SURF2, SURF4, SUV39H1, SUZ12, SVBP, SWI5, SWT1, SYCE2, SYCE3, SYCP2, SYCP2L, SYDE2, SYF2, SYMPK, SYNGAP1, SYNGR2, SYNRG, SYPL1, SYPL2, SYT11, SYT12, SYT5,
SYT7, SYTL1, SZRD1, TAB2, TACC1, TACC3, TACO1, TACR2, TADA3, TAF1, TAF11, TAF1D, TAF2, TAF3, TAF4B, TAF5L, TAF7, TAF8, TAF9, TAFA2, TAGLN2, TAL1, TALDO1, TAMM41, TANC1,
TANGO2, TANK, TAOK1, TAP2, TAPT1, TARBP2, TARDBP, TARS1, TAS1R1, TASOR, TASOR2, TASP1, TATDN1, TATDN2, TATDN3, TAX1BP1, TAX1BP3, TBC1D10A, TBC1D13, TBC1D14, TBC1D2, TBC1D22B, TBC1D23, TBC1D24, TBC1D25,
TBC1D31, TBC1D4, TBC1D7, TBC1D8, TBCB, TBCCD1, TBCD, TBCK, TBK1, TBP, TBPL1, TBX18, TBX6, TBXA2R, TBXAS1, TCAF1, TCAIM, TCEA1, TCERG1, TCF12, TCF24, TCF25, TCF3, TCFL5, TCIRG1,
TCP1, TCP11L1, TDG, TDH, TDP1, TDP2, TDRD10, TDRD3, TEAD1, TEAD2, TEAD3, TECPR1, TECPR2, TECR, TEFM, TELO2, TENT2, TENT4B, TENT5B, TEPSIN, TERF2, TERF2IP, TESMIN, TEX10, TEX22,
TEX261, TFB2M, TFEB, TFR2, TFRC, TGFBR1, TGFBR3, TGIF1, TGIF2, TGIF2-RAB5IF, TGM2, THADA, THAP11, THAP3, THAP4, THAP5, THAP6, THBS3, THEM4, THEMIS2, THNSL1, THOC3, THOC6, THRAP3, THTPA,
THUMPD3, TIA1, TICAM2, TICRR, TIFA, TIGD3, TIGD6, TIMCC, TIMM13, TIMM44, TIMM50, TIMM8A, TIPARP, TIPE2, TIPIN, TJAP1, TJP1, TJP2, TJP3, TK2, TKFC, TLCD1, TLCD3B, TLCD4, TLCD4-RWDD3,
TLE2, TLE3, TLE5, TLE6, TLK1, TLK2, TLNRD1, TM7SF2, TM9SF4, TMBIM4, TMBIM6, TMC6, TMC7, TMC8, TMCC2, TMED1, TMED10, TMED7, TMED8, TMEM101, TMEM106C, TMEM116, TMEM120B, TMEM121, TMEM123,
TMEM126A, TMEM127, TMEM128, TMEM134, TMEM135, TMEM138, TMEM144, TMEM145, TMEM14C, TMEM150A, TMEM160, TMEM161A, TMEM161B, TMEM165, TMEM168, TMEM179B, TMEM18, TMEM183A, TMEM184B, TMEM186, TMEM191C, TMEM200A, TMEM200B, TMEM203, TMEM208,
TMEM209, TMEM217, TMEM218, TMEM222, TMEM230, TMEM231, TMEM242, TMEM256, TMEM256-PLSCR3, TMEM259, TMEM263, TMEM266, TMEM272, TMEM39A, TMEM39B, TMEM41A, TMEM41B, TMEM43, TMEM50A, TMEM50B, TMEM51, TMEM59, TMEM60, TMEM63A, TMEM63B,
TMEM64, TMEM82, TMEM87A, TMEM87B, TMEM8B, TMEM9, TMEM91, TMEM94, TMEM97, TMOD1, TMSB10, TMSB4X, TMT1A, TMT1B, TMTC1, TMTC2, TMUB2, TMX1, TNFAIP1, TNFAIP2, TNFAIP3, TNFRSF10A, TNFRSF10B, TNFRSF17, TNFRSF21,
TNFSF9, TNIK, TNIP1, TNIP2, TNK1, TNK2, TNNC2, TNNT1, TNPO1, TNPO2, TNRC6C, TNS2, TNXB, TOB1, TOB2, TOM1L1, TOMM22, TOMM40L, TOMM5, TOMM6, TOMM70, TONSL, TOP1, TOP2A, TOP2B,
TOP3B, TOP6BL, TOR1A, TOX4, TP53BP1, TP53BP2, TP53I13, TP53I3, TP53INP1, TP53INP2, TP73, TPD52L2, TPGS1, TPI1, TPM3, TPM4, TPRA1, TPST1, TPT1, TRABD2A, TRABD2B, TRADD, TRAF3IP2, TRAF6, TRAJ23,
TRAK1, TRAK2, TRAM1, TRAPPC1, TRAPPC12, TRAPPC13, TRAPPC14, TRAPPC2L, TRAPPC3, TRAPPC4, TRAPPC6A, TRAPPC6B, TRAPPC9, TRDMT1, TREML4, TRGV5, TRIB1, TRIB2, TRIM11, TRIM13, TRIM14, TRIM23, TRIM24, TRIM3, TRIM32,
TRIM33, TRIM35, TRIM37, TRIM38, TRIM39, TRIM4, TRIM41, TRIM45, TRIM47, TRIM5, TRIM56, TRIM59, TRIM65, TRIO, TRIP10, TRIP11, TRIP13, TRIP4, TRIP6, TRIR, TRIT1, TRMT1, TRMT112, TRMT2A, TRMT61A,
TRMT61B, TRNP1, TRPC4AP, TRPM7, TRPT1, TRPV2, TRUB1, TSC1, TSC2, TSC22D1, TSC22D4, TSEN34, TSEN54, TSG101, TSGA10, TSKU, TSLIG3A, TSLIG3C, TSNARE1, TSNAX, TSNAX-DISC1, TSNAXIP1, TSPAN10, TSPAN13, TSPAN17,
TSPOAP1, TSPYL4, TSSC4, TSSK6, TTBK1, TTBK2, TTC1, TTC31, TTC38, TTC39A, TTC4, TTC7A, TTC8, TTI1, TTI2, TTL, TTLL1, TTLL11, TTLL12, TTLL7, TTYH1, TTYH3, TUBA1C, TUBA4A, TUBB,
TUBB2A, TUBB4B, TUBGCP3, TUBGCP6, TUFT1, TULP3, TUSC2, TUT7, TVP23B, TVP23C, TWF1, TWNK, TXN, TXNDC15, TXNDC16, TXNDC2, TXNDC9, TXNIP, TXNL4A, TXNRD1, TXNRD2, TYK2, TYMS, TYW1, TYW2,
U2AF1L4, U2AF2, U2SURP, UAP1, UBA1, UBA2, UBA52, UBAC1, UBAC2, UBAP2, UBAP2L, UBB, UBE2B, UBE2D2, UBE2D3, UBE2D4, UBE2E3, UBE2G1, UBE2H, UBE2J2, UBE2K, UBE2L3, UBE2L5, UBE2L6, UBE2N,
UBE2O, UBE2Q1, UBE2Q2, UBE2V1, UBE2V2, UBE3B, UBE3C, UBE3D, UBE4B, UBFD1, UBL4A, UBL5, UBL7, UBLCP1, UBN2, UBP1, UBQLN1, UBQLN4, UBR3, UBTD1, UBTF, UBXN10, UBXN11, UBXN2A, UBXN2B,
UCK1, UCKL1, UCP2, UEVLD, UFC1, UFL1, UFSP2, UGCG, UGDH, UGGT1, UGP2, UHMK1, UHRF1, UHRF2, ULBP1, ULK3, ULK4, UMAD1, UNC119, UNC119B, UPF1, UPF2, UPK3BL1, UPP1, UPP2,
UQCC1, UQCC2, UQCC4, UQCC5, UQCC6, UQCRB, UQCRC1, UQCRC2, URB1, URB2, URM1, UROD, UROS, USH1G, USHBP1, USO1, USP1, USP10, USP14, USP16, USP20, USP21, USP22, USP25, USP28,
USP3, USP30, USP32, USP37, USP38, USP39, USP4, USP42, USP48, USP49, USP53, USP54, USP7, USP9X, UTP11, UTP14A, UTP15, UTP18, UTP23, UTP3, UTP4, UXS1, UXT, VAC14, VAMP1,
VAMP3, VANGL1, VANGL2, VAPA, VARS1, VARS2, VASN, VAT1, VAV1, VAV2, VCL, VEGFA, VEZF1, VEZT, VHL, VILL, VIM, VKORC1L1, VMA22, VMAC, VOPP1, VPS13B, VPS16, VPS26B, VPS26C,
VPS28, VPS36, VPS39, VPS45, VPS50, VPS51, VPS52, VPS54, VPS9D1, VSIG10, VWA1, VWA5A, VWDE, WAC, WAPL, WARS1, WASHC2A, WASHC2C, WASHC5, WBP4, WDFY2, WDR1, WDR19, WDR24, WDR25,
WDR27, WDR3, WDR31, WDR33, WDR37, WDR4, WDR43, WDR45B, WDR46, WDR5, WDR53, WDR55, WDR59, WDR6, WDR73, WDR74, WDR75, WDR76, WDSUB1, WDTC1, WEE1, WIPI1, WNK4, WNT2B, WNT3,
WRAP73, WSCD2, WTAP, WWP2, XAB2, XKR9, XPA, XPNPEP3, XPOT, XRCC1, XRCC4, XRRA1, XTBD1, XXYLT1, XYLB, XYLT2, YAF2, YARS1, YARS2, YBEY, YEATS4, YES1, YIF1A, YIPF4, YJU2,
YJU2B, YKT6, YLPM1, YOD1, YPEL1, YPEL4, YPEL5, YRDC, YTHDC1, YTHDC2, YTHDF2, YWHAG, YWHAH, YWHAQ, YWHAZ, ZBED11, ZBED5, ZBED6, ZBTB11, ZBTB12, ZBTB14, ZBTB17, ZBTB21, ZBTB22, ZBTB34,
ZBTB35, ZBTB37, ZBTB4, ZBTB41, ZBTB42, ZBTB48, ZBTB49, ZBTB7B, ZC3H11A, ZC3H12A, ZC3H14, ZC3H18, ZC3H3, ZC3H6, ZC3H7A, ZC3H8, ZCCHC2, ZCCHC24, ZCCHC4, ZCRB1, ZDHHC12, ZDHHC14, ZDHHC17, ZDHHC2, ZDHHC7,
ZEB1, ZER1, ZFAND1, ZFHX2, ZFP1, ZFP36, ZFP64, ZFP91, ZFP91-CNTF, ZFPL1, ZFPM1, ZFPM2, ZFR, ZFTRAF1, ZFX, ZFYVE26, ZFYVE28, ZGPAT, ZHX1, ZHX1-C8orf76, ZKSCAN2, ZKSCAN4, ZMIZ2, ZMPSTE24, ZMYM2,
ZMYM4, ZMYND19, ZNF101, ZNF107, ZNF121, ZNF134, ZNF136, ZNF140, ZNF143, ZNF148, ZNF160, ZNF165, ZNF17, ZNF175, ZNF184, ZNF19, ZNF195, ZNF200, ZNF202, ZNF212, ZNF213, ZNF215, ZNF217, ZNF219, ZNF224,
ZNF227, ZNF23, ZNF230, ZNF239, ZNF24, ZNF251, ZNF26, ZNF263, ZNF264, ZNF266, ZNF274, ZNF276, ZNF277, ZNF280A, ZNF280B, ZNF281, ZNF282, ZNF292, ZNF311, ZNF317, ZNF320, ZNF322, ZNF324, ZNF324B, ZNF333,
ZNF337, ZNF343, ZNF354A, ZNF367, ZNF384, ZNF391, ZNF394, ZNF395, ZNF397, ZNF398, ZNF408, ZNF419, ZNF425, ZNF429, ZNF436, ZNF444, ZNF449, ZNF45, ZNF451, ZNF467, ZNF48, ZNF484, ZNF487, ZNF493, ZNF500,
ZNF502, ZNF507, ZNF512, ZNF514, ZNF521, ZNF524, ZNF543, ZNF544, ZNF554, ZNF555, ZNF558, ZNF564, ZNF566, ZNF57, ZNF573, ZNF576, ZNF580, ZNF581, ZNF582, ZNF586, ZNF589, ZNF596, ZNF598, ZNF607, ZNF609,
ZNF611, ZNF613, ZNF614, ZNF619, ZNF622, ZNF623, ZNF624, ZNF627, ZNF628, ZNF629, ZNF639, ZNF646, ZNF652, ZNF653, ZNF654, ZNF668, ZNF669, ZNF672, ZNF687, ZNF688, ZNF689, ZNF69, ZNF691, ZNF7, ZNF701,
ZNF706, ZNF707, ZNF708, ZNF709, ZNF713, ZNF714, ZNF717, ZNF718, ZNF746, ZNF747, ZNF749, ZNF75D, ZNF768, ZNF771, ZNF775, ZNF778, ZNF780A, ZNF785, ZNF786, ZNF787, ZNF79, ZNF792, ZNF8, ZNF800, ZNF805,
ZNF813, ZNF821, ZNF823, ZNF83, ZNF84, ZNF846, ZNF865, ZNF92, ZNHIT1, ZNHIT3, ZNHIT6, ZNRD2, ZNRF2, ZNRF3, ZSCAN21, ZSCAN22, ZSCAN25, ZSCAN26, ZSCAN31, ZSCAN5A, ZSWIM4, ZYX, ZZZ3
